Disease: Cystinosis
Species: Homo sapiens
Database: DisGeNET, all sources
UMLS: C4316899
Class: Disease or Syndrome

Score 0.3 or more (1):
- CTNS (cystinosin, lysosomal cystine transporter)

Score below 0.1, mostly text-mined (31):
LGALS3 TRPV1 TFEB SLC66A1 APRT CASP1 CTSD IFNG IL1B IL10 IL18 ITGAE LDLR LRP2 MFAP1 NAGLU PRKAA1 PRKAA2 PRKAB1 PTH RAB27A SCN7A CCL2 RAB7A YBX3
RAB11A NBAS NLRP2 RILP UNC13D RAB7B
